Organism: Homo sapiens
Source: Harmonizome dataset Reactome Pathways 2014
Set type: pathway

Genes (32):
- CCNH (cyclin H)
- CDK7 (cyclin dependent kinase 7)
- CTDP1 (CTD phosphatase 1)
- ERCC2 (ERCC excision repair 2, TFIIH core complex helicase subunit)
- ERCC3 (ERCC excision repair 3, TFIIH core complex helicase subunit)
- GTF2F1 (general transcription factor IIF subunit 1)
- GTF2F2 (general transcription factor IIF subunit 2)
- GTF2H1 (general transcription factor IIH subunit 1)
- GTF2H2 (general transcription factor IIH subunit 2)
- GTF2H3 (general transcription factor IIH subunit 3)
- GTF2H4 (general transcription factor IIH subunit 4)
- MNAT1 (MNAT1 component of CDK activating kinase)
- NCBP1 (nuclear cap binding protein subunit 1)
- NCBP2 (nuclear cap binding protein subunit 2)
- NELFA (negative elongation factor complex member A)
- NELFB (negative elongation factor complex member B)
- NELFCD (negative elongation factor complex member C/D)
- NELFE (negative elongation factor complex member E)
- POLR2A (RNA polymerase II subunit A)
- POLR2B (RNA polymerase II subunit B)
- POLR2C (RNA polymerase II subunit C)
- POLR2D (RNA polymerase II subunit D)
- POLR2E (RNA polymerase II, I and III subunit E)
- POLR2F (RNA polymerase II, I and III subunit F)
- POLR2G (RNA polymerase II subunit G)
- POLR2H (RNA polymerase II, I and III subunit H)
- POLR2I (RNA polymerase II subunit I)
- POLR2J (RNA polymerase II subunit J)
- POLR2K (RNA polymerase II, I and III subunit K)
- POLR2L (RNA polymerase II, I and III subunit L)
- SUPT4H1 (SPT4 homolog, DSIF elongation factor subunit)
- SUPT5H (SPT5 homolog, DSIF elongation factor subunit)

Gene list: Formation of the HIV-1 Early Elongation Complex
Link: http://www.reactome.org/PathwayBrowser/#/R-HSA-167158
